Disease: Borjeson-Forssman-Lehmann syndrome
Species: Mus musculus
Database: Rat Genome Database disease ontology annotations
Description: An X-linked disease that is characterized by intellectual disability, truncal obesity, seizures, hypogonadism, developmental delay, distinctive facial features, tapered fingers and short toes and has material basis in X-linked recessive inheritance of mutations in the PHF6 gene.
Identifier: DOID:0050681
Synonyms: BFLS; BORJ; Borjeson syndrome; intellectual deficiency-epilepsy-endocrine disorders syndrome; mental deficiency, epilepsy and endocrine disorders; mental retardation, epilepsy, and endocrine disorder
Parent terms: is a syndromic X-linked intellectual disability; is a X-linked recessive disease; is a epilepsy; is a hypogonadism; is a syndrome; is a Growth Disorders; is a obesity
Evidence codes: IAGP association of genotype and phenotype; ISO sequence orthology

Genes annotated directly (1):
- Phf6 (PHD finger protein 6): IAGP from MouseDO; ISO from CTD; ISO from OMIM; 1 more
